co-transcriptional mRNA 3'-end processing, cleavage and polyadenylation pathway
Mus musculus, Gene Ontology annotations

Any process involved in transcription termination-coupled 3' processing of RNA polymerase II mRNA transcripts by the 3' end cleavage and addition of a poly(A) tail.

Identifier: GO:0180010
Synonyms: cotranscriptional 3' processing of RNA polymerase II mRNA transcripts
Parent terms: is a mRNA 3'-end processing; is a co-transcriptional RNA 3'-end processing, cleavage and polyadenylation pathway
Aspect: biological process
Evidence codes: IBA biological aspect of ancestor; IEA electronic annotation; ISO sequence orthology; ISS sequence or structural similarity

Genes annotated directly (3):
- Cstf3 (cleavage stimulation factor, 3' pre-RNA, subunit 3): involved in, IBA; IEA; ISO
- Cpsf3 (cleavage and polyadenylation specificity factor 3): involved in, IEA; ISO
- Ssu72 (Ssu72 RNA polymerase II CTD phosphatase homolog (yeast)): involved in, ISS; IBA; IEA; ISO

Genes annotated directly: involved in, ISS; IEA; ISO (5):
Nudt21, Cpsf7, Papola, Tut1, Cpsf6
